5-Hydroxyindoleacetic acid
Homo sapiens, Harmonizome dataset HMDB Metabolites of Enzymes

Link: http://www.hmdb.ca/metabolites/HMDB00763
Set type: metabolite
Association: protein-metabolite associations by manual literature curation
Measurement: association by literature curation

Genes (8):
- ALDH1A3 (aldehyde dehydrogenase 1 family member A3)
- ALDH1B1 (aldehyde dehydrogenase 1 family member B1)
- ALDH2 (aldehyde dehydrogenase 2 family member)
- ALDH3A2 (aldehyde dehydrogenase 3 family member A2)
- ALDH7A1 (aldehyde dehydrogenase 7 family member A1)
- ALDH9A1 (aldehyde dehydrogenase 9 family member A1)
- AOX1 (aldehyde oxidase 1)
- ASMT (acetylserotonin O-methyltransferase)
